KIR2DL5A (Homo sapiens): relations recorded in curated interaction databases

KIR2DL5A interacts with PTPN11 (HPRD) [PMID 15187115]; PTPN6 (HPRD) [PMID 15187115].